Organism: Dictyostelium discoideum
Source: Gene Ontology annotations
Aspect: molecular function
Evidence codes: IBA biological aspect of ancestor; IDA direct assay; IEA electronic annotation

Genes annotated directly (1):
- glcS (glycogen synthase): enables, IDA PMID:6069170; IDA PMID:9023987; IEA; IBA

GO term: alpha-1,4-glucan glucosyltransferase (UDP-glucose donor) activity
Catalysis of the reaction: [(1->4)-alpha-D-glucosyl](n) + UDP-alpha-D-glucose = [(1->4)-alpha-D-glucosyl](n+1) + H+ + UDP.
Identifier: GO:0004373
Synonyms: glycogen (starch) synthetase activity; glyucogen (starch) synthase activity
Parent terms: is a alpha-1,4-glucan glucosyltransferase (NDP-glucose donor) activity; is a UDP-glucosyltransferase activity
